Organism: Bos taurus
Source: Gene Ontology annotations
Aspect: molecular function
Evidence codes: IBA biological aspect of ancestor

Genes annotated directly (1):
- GCLM: enables, IBA

GO term: glutamate-cysteine ligase regulator activity
Binds to and modulates the activity of glutamate-cysteine ligase.
Identifier: GO:1990609
Parent terms: is a ligase regulator activity
